PMC8245512-41423 2021 701 MOESM2 ESM.xlsx-AR-Gene AR
Homo sapiens, Enrichr library Rummagene transcription factors

Study: PMC8245512
Set type: gene sets mined from supplementary tables of open-access papers
Resource: https://rummagene.com/

Genes (10):
- LRRC32 (leucine rich repeat containing 32)
- FAM186B (family with sequence similarity 186 member B)
- OPA1 (OPA1 mitochondrial dynamin like GTPase)
- RTTN (rotatin)
- AHNAK2 (AHNAK nucleoprotein 2)
- ZNF469 (zinc finger protein 469)
- DNAH17 (dynein axonemal heavy chain 17)
- TCIRG1 (T cell immune regulator 1, ATPase H+ transporting V0 subunit a3)
- OXA1L (OXA1L mitochondrial inner membrane insertase)
- STRA8 (stimulated by retinoic acid 8)
